Gene list: abnormal rhombic lip morphology
Species: Mus musculus (genes given as human orthologs)
Database: Harmonizome dataset MPO Gene-Phenotype Associations
Description: any structural anomaly of the posterior section of the developing metencephalon recognized transiently within the vertebrate embryo; the rhombic lip extends posteriorly from the roof of the fourth ventricle to dorsal neuroepithelial cell and can be divided into eight structural units based on rhombomeres 1-8 (r1-r8), recognized at early stages of hindbrain development; producing granule cells and five brainstem nuclei, the rhombic lip plays an important role in developing a complex cerebellar neural system (Mammalian Phenotype Ontology, MP_0012525)
Link: http://www.informatics.jax.org/searches/Phat.cgi?id=MP:0012525
Set type: phenotype
Association: gene-phenotype associations from phenotyping studies of knockout mice
Measurement: association by various assays depending on phenotype

Genes (1):
- LUZP1 (leucine zipper protein 1)
